Organism: Bos taurus
Source: Gene Ontology annotations
Aspect: molecular function
Evidence codes: IDA direct assay

Genes annotated directly (1):
- BEST2 (bestrophin 2): enables, IDA PMID:32251414

Further genes annotated to more specific terms (29):
- CFTR (CF transmembrane conductance regulator)
- GLRA4 (glycine receptor alpha 4)
- BEST4 (bestrophin 4)
- CLCA3 (chloride channel regulator 3)
- PACC1 (proton activated chloride channel 1)
- GABRA1 (gamma-aminobutyric acid type A receptor subunit alpha1)
- GLRB (glycine receptor beta)
- TTYH1 (tweety family member 1)
- BEST3 (bestrophin 3)
- CLCA2 (chloride channel accessory 2)
- ANO1 (anoctamin 1)
- ANO8 (anoctamin 8)
- ANO2 (anoctamin 2)
- SLC17A7 (solute carrier family 17 member 7)
- LOC784768 (calcium-activated chloride channel)
- GABRA3 (gamma-aminobutyric acid type A receptor subunit alpha3)
- GLRA3 (glycine receptor alpha 3)
- GABRR2 (gamma-aminobutyric acid type A receptor subunit rho2)
- GABRB2 (gamma-aminobutyric acid type A receptor subunit beta2)
- GABRG2 (gamma-aminobutyric acid type A receptor subunit gamma2)
- CLCA1 (chloride channel accessory 1)
- GABRB1 (gamma-aminobutyric acid type A receptor subunit beta1)
- GABRA5 (gamma-aminobutyric acid type A receptor subunit alpha5)
- GLRA1 (glycine receptor alpha 1)
- GABRR3 (gamma-aminobutyric acid type A receptor rho3 subunit)
- GABRP (gamma-aminobutyric acid type A receptor subunit pi)
- CLCA4 (chloride channel accessory 4)
- GABRQ (gamma-aminobutyric acid type A receptor subunit theta)
- ANO5 (anoctamin 5)

GO term: ligand-gated monoatomic anion channel activity
Enables the transmembrane transfer of an inorganic anion by a channel that opens when a specific ligand has been bound by the channel complex or one of its constituent parts.
Identifier: GO:0099095
Parent terms: is a monoatomic anion channel activity; is a ligand-gated monoatomic ion channel activity
Child terms with annotated genes: intracellularly calcium-gated chloride channel activity (12); intracellularly ATP-gated chloride channel activity (1); extracellularly glutamate-gated chloride channel activity (1); extracellularly glycine-gated chloride channel activity (4); GABA-gated chloride ion channel activity (10); glycine-gated chloride ion channel activity (1); pH-gated chloride channel activity (1)
